# translation activator activity

Organism: Escherichia coli K-12
Source: Gene Ontology annotations
Aspect: molecular function
Evidence codes: IMP mutant phenotype

Any of a group of soluble proteins functioning in the activation of ribosome-mediated translation of mRNA into a polypeptide.

Genes annotated directly (1):
- rfaH (transcription antiterminator RfaH): enables, IMP PMID:22817892

Identifier: GO:0008494
Parent terms: is a translation regulator activity
